Organism: Homo sapiens
Source: Harmonizome dataset Reactome Pathways 2024
Set type: pathway
Association: protein-pathway associations from curated pathways
Measurement: association by literature curation

Genes (28):
- GADL1 (GAD like acidic amino acid decarboxylase 1)
- CTH (cystathionine gamma-lyase)
- MTRR (5-methyltetrahydrofolate-homocysteine methyltransferase reductase)
- ADI1 (acireductone dioxygenase 1)
- BHMT (betaine--homocysteine S-methyltransferase)
- AHCY (adenosylhomocysteinase)
- MTR (5-methyltetrahydrofolate-homocysteine methyltransferase)
- SLC25A10 (solute carrier family 25 member 10)
- GOT2 (glutamic-oxaloacetic transaminase 2)
- SUOX (sulfite oxidase)
- CSAD (cysteine sulfinic acid decarboxylase)
- APIP (APAF1 interacting protein)
- FMO1 (flavin containing dimethylaniline monoxygenase 1)
- CDO1 (cysteine dioxygenase type 1)
- TSTD1 (thiosulfate sulfurtransferase like domain containing 1)
- ETHE1 (ETHE1 persulfide dioxygenase)
- GOT1 (glutamic-oxaloacetic transaminase 1)
- TST (thiosulfate sulfurtransferase)
- MPST (mercaptopyruvate sulfurtransferase)
- MAT1A (methionine adenosyltransferase 1A)
- MTAP (methylthioadenosine phosphorylase)
- ADO (2-aminoethanethiol dioxygenase)
- MRI1 (methylthioribose-1-phosphate isomerase 1)
- CBS (cystathionine beta-synthase)
- TXN2 (thioredoxin 2)
- SQOR (sulfide quinone oxidoreductase)
- BHMT2 (betaine--homocysteine S-methyltransferase 2)
- ENOPH1 (enolase-phosphatase 1)

Set: Sulfur amino acid metabolism
Link: https://reactome.org/PathwayBrowser/#/R-HSA-1614635
